Organism: Homo sapiens
Source: Harmonizome dataset InterPro Predicted Protein Domain Annotations
Set type: protein domain
Association: protein-protein domain associations by sequence similarity to domain signatures
Measurement: association by computational motif search

Genes (217):
ADAM11, ADAM12, ADAM15, ADAM19, ADAM22, ADAM23, ADAM28, ADAM30, ADAM32, ADAM33, ADAM8, ADAM9, ADGRE1, ADGRE2, ADGRE3, ADGRE5, ADGRL4, AGRN, AREG, ASTN1, ATRAID, ATRN, ATRNL1, BCAN, BMP1,
BRINP2, BRINP3, BTC, CCBE1, CD248, CD93, CELSR1, CELSR2, CELSR3, CFC1, CFC1B, CLEC14A, CLEC18A, CLEC18B, CLEC18C, CNTNAP1, CNTNAP2, CNTNAP3, CNTNAP4, CNTNAP5, COMP, CRB1, CRB2, CRELD1, CRELD2,
CRIPTO, CSPG5, CUBN, DLK1, DLK2, DLL1, DLL3, DLL4, DNER, EDIL3, EFEMP1, EFEMP2, EGF, EGFL6, EGFL7, EGFL8, EGFLAM, EPGN, EREG, EYS, F10, F12, F7, F9, FAT1,
FAT2, FAT3, FAT4, FBLN1, FBLN2, FBLN5, FBLN7, FBN1, FBN2, FBN3, FRAS1, GAS6, GPR179, HABP2, HBEGF, HEG1, HGFAC, HHIP, HMCN1, HSPG2, HYAL1, HYAL2, HYAL3, HYAL4, IMPG1,
IMPG2, ITGB5, ITGB8, ITGBL1, JAG1, JAG2, LDLR, LOC100996763, LRP1, LRP1B, LRP2, LRP4, LRP5, LRP6, LRP8, LTBP1, LTBP2, LTBP3, LTBP4, MATN1, MATN2, MATN3, MATN4, MEGF10, MEGF11,
MEGF6, MEGF8, MEP1A, MEP1B, MFGE8, MMRN1, MSANTD3-TMEFF1, MUC13, MUC17, MUC4, NAGPA, NCAN, NELL1, NELL2, NID1, NID2, NOTCH1, NOTCH2, NOTCH3, NOTCH4, NPNT, NRG1, NRG2, NRG3, NRG4,
NRXN1, NRXN2, NRXN3, NTNG1, NTNG2, OIT3, OTOG, PAMR1, PCSK5, PEAR1, PGAP6, PLAT, PLAU, PROC, PROS1, PROZ, PTGS1, PTGS2, RELN, RSPO3, SCARF1, SCARF2, SCUBE1, SCUBE2, SCUBE3,
SELE, SELL, SELP, SLIT1, SLIT2, SLIT3, SNED1, SORL1, STAB1, STAB2, SUSD1, SVEP1, TECTA, TEK, TENM1, TENM3, TENM4, TGFA, THBD, THBS1, THBS2, THBS3, THBS4, TIE1, TLL1,
TLL2, TMEFF2, TMEM8B, TNC, TNXB, TPO, UMOD, UMODL1, VASN, VCAN, VLDLR, VWA2, VWCE, VWDE, WIF1, ZAN, ZNF578

Set: Epidermal growth factor-like domain
Link: https://www.ebi.ac.uk/interpro/entry/IPR000742
